# Cranial Nerve Compression

Organism: Homo sapiens
Source: Harmonizome dataset DisGeNET Gene-Disease Associations
Set type: disease
Association: gene-disease associations curated from genetic association studies
Measurement: genetic association by data aggregation from genome-wide association and other genetic association studies

Genes (19):
DKK1 DLST FH HNRNPA1 HNRNPA2B1 KIF1B MAX MDH2 RET SDHA SDHAF2 SDHB SDHC SDHD SLC25A11 SOST TMEM127 VCP VHL

Link: https://www.disgenet.org/browser/0/1/0/C0521670
